iModulon: Phage_3-1 iModulon
Species: Streptococcus pyogenes
Database: iModulonDB, dataset modulome
Regulator: Phage_3
Category: Uncharacterized
Overlap with the known regulon: precision 61%, recall 56%
Method: independent component analysis of an RNA expression compendium
Expression variance explained: 2.43%

Member genes:
- SP5448_00885: hypothetical protein [Function unknown]
- opuAA (SP5448_00955): glycine/betaine ABC transporter ATP-binding protein [Amino acid transport and metabolism]
- fabT (SP5448_02060): MarR family transcriptional regulator [Transcription]
- SP5448_03610: HNH endonuclease [Replication, recombination and repair]
- SP5448_03720: hypothetical protein [Function unknown]
- SP5448_03735: holin [Function unknown]
- SP5448_03760: hypothetical protein [Function unknown]
- SP5448_04425: hypothetical protein [Function unknown]
- SP5448_04435: single-stranded DNA-binding protein [Function unknown]
- SP5448_04445: hypothetical protein [Function unknown]
- SP5448_04450: hypothetical protein [Function unknown]
- SP5448_04465: hypothetical protein [Function unknown]
- SP5448_04500: hypothetical protein [Function unknown]
- SP5448_04505: terminase [Function unknown]
- SP5448_04510: portal protein [Function unknown]
- SP5448_04515: hypothetical protein [Replication, recombination and repair]
- SP5448_04520: hypothetical protein [Function unknown]
- SP5448_04530: phage capsid scaffolding protein [Function unknown]
- SP5448_04535: hypothetical protein [Function unknown]
- SP5448_04540: hypothetical protein [Function unknown]
- SP5448_04545: hypothetical protein [Function unknown]
- SP5448_04550: hypothetical protein [Function unknown]
- SP5448_04555: hypothetical protein [Function unknown]
- SP5448_04560: hypothetical protein [Function unknown]
- SP5448_04565: hypothetical protein [Function unknown]
- SP5448_04570: hypothetical protein [Function unknown]
- SP5448_04575: hypothetical protein [Function unknown]
- SP5448_04580: tail protein [Function unknown]
- SP5448_04585: tail protein [Function unknown]
- SP5448_04590: hypothetical protein [Function unknown]
- SP5448_04595: hypothetical protein [Function unknown]
- SP5448_04600: hypothetical protein [Function unknown]
- SP5448_04610: hypothetical protein [Function unknown]
- SP5448_04615: endonuclease [Function unknown]
- SP5448_04620: cell wall hydrolase [Function unknown]
- SP5448_04625: hypothetical protein [Function unknown]
- SP5448_04630: hypothetical protein [Carbohydrate transport and metabolism]
- SP5448_04635: hypothetical protein [Function unknown]
- SP5448_04640: hypothetical protein [Function unknown]
- SP5448_04650: hypothetical protein [Function unknown]
- SP5448_06220: IgG-degrading enzyme/Mac-1 IdeZ [Function unknown]
- SP5448_06230: transposase [Replication, recombination and repair]
- czcD (SP5448_06290): cation transporter [Inorganic ion transport and metabolism]
- SP5448_07795: hypothetical protein [Function unknown]
- celC (SP5448_08855): PTS cellobiose transporter subunit IIA [Carbohydrate transport and metabolism]
- isaA (SP5448_09325): transglycosylase [Cell wall/membrane/envelope biogenesis]
